# PMC3139189__F1

Organism: Homo sapiens
Source: Harmonizome dataset PFOCR Pathway Figure Associations 2023
Set type: pathway

Intrinsic pathway of apoptosis (Pathway Figure Optical Character Recognition, )

Genes (9):
BAD BAX BIK BMF BOK CAD CASP3 CASP9 DIABLO

Study: PMC3139189
Link: https://pfocr.wikipathways.org/figures/PMC3139189__F1.html
